GO term: maintenance of centrosome location
Species: Danio rerio
Database: Gene Ontology annotations
Description: Any process in which a centrosome is maintained in a specific location within a cell and prevented from moving elsewhere.
Identifier: GO:0051661
Parent terms: is a centrosome localization; is a maintenance of organelle location
Aspect: biological process
Evidence codes: IBA biological aspect of ancestor

Genes annotated directly (2):
- tbccd1 (TBCC domain containing 1): involved in, IBA
- spout1 (SPOUT domain containing methyltransferase 1): involved in, IBA
